microRNA set: negative regulation of cAMP-dependent protein kinase activity (GO:2000480)
Species: Homo sapiens
Database: miEAA, GO Annotations indirect mature

microRNAs (217):
hsa-miR-6840-3p, hsa-miR-132-3p, hsa-miR-33b-3p, hsa-miR-1260b, hsa-miR-3679-3p, hsa-miR-92a-1-5p, hsa-miR-217-5p, hsa-miR-6783-3p, hsa-miR-6728-3p, hsa-miR-548az-5p, hsa-miR-6890-3p, hsa-let-7c-5p, hsa-miR-323a-3p, hsa-miR-17-3p, hsa-miR-331-5p, hsa-miR-34a-5p, hsa-miR-3651, hsa-miR-181a-5p, hsa-miR-93-5p, hsa-miR-6780a-5p, hsa-miR-106b-5p, hsa-miR-8069, hsa-miR-6804-5p, hsa-miR-4469, hsa-miR-200c-5p,
hsa-miR-218-5p, hsa-miR-367-5p, hsa-miR-199a-5p, hsa-miR-6501-5p, hsa-miR-548n, hsa-miR-142-5p, hsa-miR-6838-5p, hsa-miR-1283, hsa-miR-6856-5p, hsa-miR-1236-3p, hsa-miR-20a-3p, hsa-miR-15b-5p, hsa-miR-3689c, hsa-miR-887-5p, hsa-miR-7162-3p, hsa-miR-331-3p, hsa-miR-126-3p, hsa-let-7b-5p, hsa-miR-5196-5p, hsa-miR-30c-5p, hsa-miR-4425, hsa-miR-590-3p, hsa-miR-1915-3p, hsa-miR-128-3p, hsa-miR-3916,
hsa-miR-3173-5p, hsa-miR-16-5p, hsa-miR-3672, hsa-miR-4768-5p, hsa-miR-129-2-3p, hsa-miR-6760-3p, hsa-miR-96-5p, hsa-miR-377-5p, hsa-miR-4685-3p, hsa-miR-544b, hsa-miR-6859-5p, hsa-miR-4524b-5p, hsa-miR-4437, hsa-miR-5087, hsa-miR-30e-5p, hsa-miR-4762-5p, hsa-miR-200c-3p, hsa-miR-6515-3p, hsa-miR-6871-5p, hsa-miR-4674, hsa-miR-378g, hsa-miR-6833-3p, hsa-miR-124-3p, hsa-miR-15a-5p, hsa-miR-520c-3p,
hsa-miR-548d-3p, hsa-miR-181b-5p, hsa-miR-6777-3p, hsa-miR-34a-3p, hsa-miR-7849-3p, hsa-miR-4687-5p, hsa-miR-5696, hsa-miR-6815-3p, hsa-miR-6779-3p, hsa-miR-30a-5p, hsa-miR-449b-5p, hsa-miR-7515, hsa-miR-548bb-3p, hsa-miR-197-3p, hsa-miR-23b-3p, hsa-miR-548ae-3p, hsa-miR-195-5p, hsa-miR-4684-5p, hsa-miR-939-3p, hsa-miR-532-3p, hsa-miR-548at-5p, hsa-miR-4423-5p, hsa-miR-6864-3p, hsa-miR-24-2-5p, hsa-miR-548am-3p,
hsa-miR-548ac, hsa-miR-3689a-3p, hsa-miR-1246, hsa-miR-30d-5p, hsa-miR-4651, hsa-miR-30b-5p, hsa-miR-548aq-3p, hsa-miR-1296-5p, hsa-miR-6809-3p, hsa-miR-4743-3p, hsa-miR-6892-3p, hsa-miR-147b-3p, hsa-miR-4524a-5p, hsa-miR-4747-5p, hsa-miR-6749-3p, hsa-miR-25-3p, hsa-miR-4786-5p, hsa-miR-6788-5p, hsa-miR-519e-3p, hsa-miR-6867-3p, hsa-miR-769-5p, hsa-miR-155-3p, hsa-miR-92a-3p, hsa-miR-30c-1-3p, hsa-miR-22-3p,
hsa-miR-548x-3p, hsa-miR-29c-3p, hsa-miR-6499-3p, hsa-miR-30c-2-3p, hsa-miR-373-3p, hsa-miR-215-5p, hsa-miR-30b-3p, hsa-miR-451b, hsa-miR-6852-5p, hsa-miR-20a-5p, hsa-miR-580-5p, hsa-miR-363-5p, hsa-miR-2392, hsa-miR-4496, hsa-miR-6745, hsa-miR-515-3p, hsa-miR-548aj-3p, hsa-miR-503-5p, hsa-miR-3658, hsa-miR-548h-3p, hsa-miR-20b-5p, hsa-miR-6879-3p, hsa-miR-424-5p, hsa-miR-6086, hsa-miR-4772-3p,
hsa-miR-519d-3p, hsa-miR-7113-3p, hsa-miR-449a, hsa-miR-199b-5p, hsa-miR-664b-3p, hsa-miR-6504-3p, hsa-miR-26b-5p, hsa-miR-129-1-3p, hsa-miR-4474-5p, hsa-miR-4524a-3p, hsa-miR-6505-5p, hsa-miR-106a-5p, hsa-miR-744-3p, hsa-miR-651-3p, hsa-miR-642a-5p, hsa-miR-216a-5p, hsa-miR-6773-3p, hsa-miR-3125, hsa-miR-6758-5p, hsa-miR-103a-3p, hsa-miR-6844, hsa-miR-4666a-3p, hsa-miR-6779-5p, hsa-miR-210-3p, hsa-miR-548t-5p,
hsa-miR-2276-5p, hsa-miR-769-3p, hsa-miR-6799-3p, hsa-miR-1267, hsa-miR-221-3p, hsa-miR-646, hsa-miR-579-3p, hsa-miR-2113, hsa-miR-138-5p, hsa-miR-548ah-3p, hsa-miR-4287, hsa-miR-139-3p, hsa-miR-17-5p, hsa-miR-181c-5p, hsa-miR-608, hsa-miR-24-1-5p, hsa-miR-548z, hsa-miR-1273h-5p, hsa-miR-6753-3p, hsa-miR-192-5p, hsa-miR-497-5p, hsa-miR-550a-3p, hsa-miR-133b, hsa-miR-548j-3p, hsa-miR-324-3p,
hsa-miR-155-5p, hsa-miR-1343-3p, hsa-miR-6742-3p, hsa-miR-204-5p, hsa-miR-4652-3p, hsa-miR-3689b-3p, hsa-miR-6764-5p, hsa-miR-548e-5p, hsa-miR-4302, hsa-miR-654-3p, hsa-miR-1304-3p, hsa-miR-543, hsa-miR-655-5p, hsa-miR-9-5p, hsa-miR-552-5p, hsa-miR-526b-3p, hsa-miR-4726-3p
